# WHAMM

Organism: Homo sapiens
Source: miEAA, miRTarBase mature

microRNAs (63):
hsa-miR-7977, hsa-miR-6516-5p, hsa-miR-4715-3p, hsa-miR-1827, hsa-miR-887-5p, hsa-miR-6779-5p, hsa-miR-30b-3p, hsa-miR-1227-3p, hsa-miR-3614-5p, hsa-miR-335-3p, hsa-miR-4476, hsa-miR-6772-5p, hsa-miR-4786-5p, hsa-miR-3612, hsa-miR-609, hsa-miR-4257, hsa-miR-4487, hsa-miR-4446-5p, hsa-miR-99a-5p, hsa-miR-3689a-3p, hsa-miR-650, hsa-miR-6511a-5p, hsa-miR-6788-5p, hsa-miR-3913-5p, hsa-miR-1273h-5p,
hsa-miR-558, hsa-miR-6808-5p, hsa-miR-455-3p, hsa-miR-1910-3p, hsa-miR-5588-3p, hsa-miR-450a-1-3p, hsa-miR-3689b-3p, hsa-miR-6801-5p, hsa-miR-3122, hsa-miR-6513-5p, hsa-miR-2114-5p, hsa-miR-6883-3p, hsa-miR-30c-1-3p, hsa-miR-1305, hsa-miR-2467-3p, hsa-miR-6502-3p, hsa-miR-891a-3p, hsa-miR-4294, hsa-miR-3689c, hsa-miR-5006-3p, hsa-miR-30c-2-3p, hsa-miR-20b-3p, hsa-miR-3124-3p, hsa-miR-4455, hsa-miR-383-3p,
hsa-miR-142-3p, hsa-miR-940, hsa-miR-7162-3p, hsa-miR-6780a-5p, hsa-miR-4755-5p, hsa-miR-3160-3p, hsa-miR-6893-5p, hsa-miR-4649-3p, hsa-miR-6500-3p, hsa-miR-34b-3p, hsa-miR-6776-5p, hsa-miR-4252, hsa-miR-6876-5p
